# MLH3

Organism: Homo sapiens
Source: miEAA, NPInter mature

microRNAs (7):
- hsa-miR-151a-3p
- hsa-miR-154-3p
- hsa-miR-192-3p
- hsa-miR-212-5p
- hsa-miR-215-5p
- hsa-miR-491-3p
- hsa-miR-615-3p
